# GMP biosynthetic process

Organism: Drosophila melanogaster
Source: Gene Ontology annotations
Aspect: biological process
Evidence codes: IBA biological aspect of ancestor; IEA electronic annotation

The chemical reactions and pathways resulting in the formation of GMP, guanosine monophosphate.

Genes annotated directly (2):
- bur (burgundy): involved in, IEA; IBA
- ras (raspberry): involved in, IEA

Identifier: GO:0006177
Synonyms: GMP anabolism; GMP biosynthesis; GMP formation; GMP synthesis
Parent terms: is a purine ribonucleotide biosynthetic process; is a purine ribonucleoside monophosphate biosynthetic process; is a GMP metabolic process
